BAK complex (GO:0097145)
Mus musculus, miEAA, GO Annotations indirect mature

microRNAs (5):
- mmu-miR-125b-5p
- mmu-miR-23a-3p
- mmu-miR-27a-3p
- mmu-miR-29b-3p
- mmu-miR-467a-5p
